Organism: Homo sapiens
Source: DSigDB
Evidence: Therapeutic Target Database

Inhibitor (4):
- ADORA1 (adenosine A1 receptor)
- ADORA2B (adenosine A2b receptor)
- ADORA3 (adenosine A3 receptor)
- ADORA2A (adenosine A2a receptor)

Compound: NECA
